Organism: Homo sapiens
Source: Enrichr library BioPlex 2017
Set type: proteins that physically interact with the named protein or belong to its complex
Resource: http://bioplex.hms.harvard.edu/

Genes (20):
- TUBGCP5 (tubulin gamma complex component 5)
- PACC1 (proton activated chloride channel 1)
- NPY2R (neuropeptide Y receptor Y2)
- TUBGCP3 (tubulin gamma complex component 3)
- LGALS3BP (galectin 3 binding protein)
- FPR2 (formyl peptide receptor 2)
- OPRM1 (opioid receptor mu 1)
- MZT1 (mitotic spindle organizing protein 1)
- SLCO1B1 (solute carrier organic anion transporter family member 1B1)
- TUBG1 (tubulin gamma 1)
- ICAM1 (intercellular adhesion molecule 1)
- TUBGCP4 (tubulin gamma complex component 4)
- TUBGCP6 (tubulin gamma complex component 6)
- APLNR (apelin receptor)
- TUBGCP2 (tubulin gamma complex component 2)
- FBXW11 (F-box and WD repeat domain containing 11)
- NME7 (NME/NM23 family member 7)
- SPINT2 (serine peptidase inhibitor, Kunitz type 2)
- TUBG2 (tubulin gamma 2)
- TXNDC12 (thioredoxin domain containing 12)

Gene list: MZT2B
